Organism: Mus musculus
Source: ChIP-Atlas target genes
Method: ChIP-seq peaks within 1 kb of the transcription start site, averaged over public experiments; at most 1,000 genes are listed

Genes ranked by mean peak score (1000):
Cltc, Cwc22, Calm2, Ubc, Gnb2, Srsf7, Fam219a, Dnai1, Zfp335, Aacs, Ist1, Kctd5, Lamp1, Ube2b, Rps29, Uspl1, Ccng2, Pafah2, Amdhd2, Hyal2, Mnt, Cfap20, Tsc1, Oga, Fus,
Crocc, Kctd9, Cdca2, Hexim2, Dynlt1b, Thumpd3, Hjurp, A730008H23Rik, Slc25a39, Zc3h6, Ogt, Lrrc8a, Rfxank, Mef2bl, Borcs8, Rita1, Ddx54, Ccni, 2010109A12Rik, Kmt5b, Sde2, Wbp2, Mcm7, Ap4m1, Rbx1,
Ubr4, Rps21, Nme1, Zfp513, Cfdp1, Maz, Hdac5, Kdm3a, Zmym4, Gale, Zfpl1, Cdca5, Ube2d3, Hinfp, Morc2a, Kmt2d, Mfsd1, Dynlt1f, Dynlt1c, Adnp, Snrnp70, Dus1l, Chmp5, Bag1, Clpx,
Asmt, Rps26, Flywch1, Ndufv1, Denr, Mtmr6, Dnajc16, Cenpf, Atf4, Tcf3, Pigm, Abhd18, Pogz, Lrpprc, Cenpe, Ddx41, Ap3d1, Mthfr, Clcn6, Dohh, Cdk4, Rps7, Gipc1, Herc4, Dpp9,
Scaf1, Nup153, Sf3a3, Actr3, Eloa, Six5, Cenpu, Pcbp1, Nup133, Scamp3, Mrpl28, Wdr27, 1600012H06Rik, Ubb, Prc1, Mrpl20, Tecpr2, Cinp, Ppih, Rpl22, Morn2, Dhx57, Pik3r3, Trip12, Tpst2,
Fbxo36, Ap5z1, Mrpl44, Crebzf, Prkcsh, Odad3, Cdt1, Srp19, Rtf2, Creld2, Alg12, Pnkd, Aamp, Mcoln1, Fzd2, Pak4, Cfap298, Mtf2, Polr1g, Smndc1, Fam149b, Ecd, Chst12, Gatd1, Cdk11b,
Ccdc85c, Spout1, Phrf1, Rfesd, Gpatch8, Usp30, Atad3a, Tob2, Ncam1, Fzr1, Coa7, Tbl1xr1, Slc6a9, Rnf26, Cnot10, Riok1, Cage1, Nuf2, Rcan1, Nup107, Ppm1l, Pias4, Khdrbs1, Dmwd, Tmem94,
Map1a, Hyou1, Zbtb7b, Ints4, Xpr1, Tmem87b, Ndel1, Cdk12, Hexa, Lmbr1l, Asb1, Cep43, Armc9, Wdr19, Tomt, Lamtor1, Kpnb1, Chordc1, Cd2bp2, Zbtb22, Man1b1, Colgalt1, Taf1a, Cirbp, Smc4,
Ift80, Actr1b, Washc2, Uqcrh, Tfip11, Lrrc41, Abhd17a, N4bp2l2, Kdm5a, Ift22, Snx17, Psmg1, Eif2b4, Utp3, Kifc1, Mphosph8, Espl1, Cyp46a1, Msl2, Asxl1, Ubn2, Gar1, Rps5, Mief2, Galnt10,
Flii, Eif2s1, Atp6v1d, Ptcd2, Psmb2, Mrps27, Atp6v1e1, Stat3, Smc3, Cibar2, Cdk5, Phb2, Emg1, Cmc2, Cenpn, Afg3l2, Smarca4, Sart1, Qrich1, Srsf1, Med6, Txnl4b, Dhx38, Mrpl2, Klc4,
Ints12, Gstcd, Mtrf1l, Manf, Gspt1, Rer1, Morn1, Mib2, Ints9, Hmbox1, Eef1a1, Slbp, Polr2a, Ier5, Relch, Pign, Eftud2, Dnaaf19, Tbc1d14, Cfap44, Ubap2l, Timm10, Ltap1, Zbtb40, Vps33a,
Tcte3, Mrtfa, Dynlt2a2, Dynlt2a3, Smg7, Dnpep, Tufm, Sgta, Elp5, Ctdnep1, Ubac1, Rab5c, Ppp1ccb, Ppp1cc, Psmd3, Mtf1, Frat2, Sema4b, Gpn3, Gatd3a, Fam216a, Tmem198, Tmco1, Chpf, Map3k12,
Cactin, Pa2g4, Ergic3, 6430550D23Rik, Taok2, Elmo2, Pdk2, Kdm4d, Dyrk1b, Cwc15, Aph1c, Txn2, Psma2, Mrpl32, Ints10, Acly, Thop1, Sub1, Pip4k2b, Pdap1, Bud31, 9430015G10Rik, Cbx8, Tbc1d15, Srp54a,
Eif4ebp2, Zcwpw1, Mepce, Atp6v0d1, Tcp11l2, Naa35, Tbcc, Gtpbp2, Ranbp3, Gins4, Calr3, 1700030K09Rik, Tatdn3, Nsl1, Hspa9, Tinf2, Tctn2, Dhx35, Ciao3, Celf3, Ccnf, Slc39a3, Rbm39, Kdm5c, Thg1l,
Mrpl27, Ermardl1, Eme1, Ssbp1, Chchd5, Ncapg, Zfand3, Rad23b, Prkar1b, Dnaaf5, Trip13, Brd9, Zc3h3, Rsrp1, Rmi1, Hnrnpk, Zmym6, Nup62, Il4i1b, Atf5, Timm13, Sec24c, B9d2, Arid1a, Tnfaip1,
Sft2d1, Ralgapb, Pccb, Nup85, Ift20, Ifrd2, Ifnar1, Fbxw7, Ccna2, Brpf1, Atg12, Ap3s1, Ttc41, Hsp90b1, Spred1, Setx, Syf2, Hspa4, Cbx5, Lrrc51, Fancg, Cox5b, Camsap1, Vmp1, Ptrh2,
Ppp2r5b, Mknk2, Hsp90ab1, Atxn7l2, Wdr25, Wars1, Ccm2, Qtrt2, Ccdc191, Rpl27, Ndufs7, Eif4a3, Ypel5, Uchl3, Flad1, Pim3, Ilf3, Zfp384, Rbm34, Pip5k1c, BC005537, Ap1s1, Ap2m1, Tma16, Pip5k1a,
Phf12, Mtmr14, Itsn1, Hgs, Hat1, Cryzl1, Arl16, Stk32c, Lrrc27, Pierce2, Ccpg1, Ddost, Csnk1g2, Calm3, Ensa, Aktip, Trappc9, Taf5, Zfp579, Fyco1, Atp5po, Wdfy2, Arid3b, Zdhhc24, Smad6,
Cpap, Actn3, Slc38a10, Cstf3, Yipf2, Timm29, Prr14l, Saxo6, Ddx10, Tesk2, Spns1, Phb1, Ccnt1, Tagap1, Rexo4, E4f1, Btrc, Gabpa, Dnajb9, Atp5pf, Ermardl2, Timm9, Exoc1, 2700049A03Rik, Pgap3,
Wwox, Sf3b1, Pemt, Ift57, BC004004, Trmo, Srfbp1, Wdr18, Slc25a3, Rrp15, Natd1, Kifbp, Erdr1x, Zfp692, Nmral1, Mamstr, Snip1, Sec23ip, Nup214, Dnali1, Celf6, Slc33a1, Rfc2, Khdc4, Fam161b,
Eaf2, Coq6, Polk, Phf13, Cherp, Cert1, Ccnyl1, Cant1, Ap2s1, Vps4b, Npm1, Akap11, Ube2n, Nolc1, Abca7, Phip, Ncapg2, Med17, Enkd1, 4933405L10Rik, St3gal2, Sbno1, Mrpl17, Lztfl1, C2cd2l,
Slc26a6, Rprd2, Rhbdd2, Rab28, Ccnt2, Zfp354b, Ncln, Sgo2a, Ppip5k2, Mien1, Gin1, Fxr2, Chmp7, Zbtb26, Tfrc, Rabgap1, Nop14, Map4k1, Grk4, Eif3k, Dnmt1, Yars1, Ubtd1, Tmem209, Tigd5,
Ssmem1, S100pbp, Rbm25, Pknox1, Mms19, Eef1d, Ncapd2, Mrpl51, Fdps, Brpf3, Ube4b, Ubl3, Sass6, Trim2, Tpcn1, Sdhb, Rsbn1, Plrg1, Nabp1, Drc10, Fam98a, Bcl7b, Pibf1, Dpp7, Dis3,
Zfat, Tmem129, Tacc3, Rpl34-ps1, Rpl34, H4f16, AW549877, Tent2, Taf13, Snrnp200, Sap130, Dvl2, 1810024B03Rik, Slc39a13, Canx, Alkbh3, Vkorc1l1, Ube4a, Slc25a32, Rbm5, Kpna2, Gpr155, Dcaf13, Ybey, Sap30,
Rfx2, Pigc, Neu1, Mcm3ap, 4930558K02Rik, Trip4, Dyrk1a, Csnk1g1, Sppl2b, Lsm7, Chfr, Prkci, Ppp1r8, Nol8, Noct, Cenpp, Tctn1, Calcoco1, Cacybp, Tmem198b, Smim13, Rab1a, Nfxl1, Epb41, Dnajc14,
Togaram1, Scamp4, Klhl28, Adat3, Tada3, Ptma, Arpc4, Agfg2, Ube3b, Tubd1, Rps6kb1, Proser1, Nucb1, Nhlrc3, Kctd10, Gtf2f1, Zfp512, Pank3, Derl3, Ctnnbl1, Ap1g1, Zscan20, Jund, Utp18, Sirt2,
Nfkbib, Mbtd1, Tmed4, Psmd12, Phax, Mex3c, Cpt2, Ccdc126, Aldh7a1, Timm10b, Gpank1, Csnk2b, Cep41, Arfip2, Prdm10, Eif4e, Cnot1, Acp2, Usp2, Ttyh3, Bcl2l1, Spring1, Septin11, Rnft2, Rlf,
Ireb2, Gatad2a, Dbi, Ccnb1, 3110009E18Rik, Pofut2, Pgam1, Mrpl10, Lrrc46, Inip, Crnkl1, Copb2, Cfap61, Ap2a1, Usp38, Usp3, Tmem43, Sgo1, Rundc1, Rab40c, Ptges3l, Cln8, Chchd4, Spdl1, Rexo1,
Map3k7, Ints7, Eif5, Dtl, Dhodh, Aftph, Abi1, Cdc50a, Ermard, BC031181, Dnttip2, Gid8, Fam20b, Dido1, Vps18, Tnpo3, Snrpg, Dusp7, Dhx33, B4galt5, Ube2j2, Sh3gl1, Ppp4c, Gm2a, Bbs2,
Wdr6, Tubg1, Slc3a2, Retreg3, Ndc80, Mvk, Mmab, Eed, Ect2, Cdiptos, Cdipt, Orc4, Mbd5, Tmem127, Pih1d1, Nphp4, Kcnab2, Etfrf1, Ciao1, Dnai7, Aldh16a1, Txlna, Stip1, Rpn2, Mroh8,
Fam168a, Srrm2, Rae1, Gss, Zswim4, Psmg3, Mpzl3, Grb2, Dbt, Vps11, Tmem234, Rad21, Eif3i, Ddx56, Ttf1, Slc35b1, Htra2, Gatb, Gabpb2, Bzw2, Ankmy2, 1700030J22Rik, Thrap3, Stk40, Selenow,
Rps6ka5, Pop7, Ndufb1, Nadsyn1, Dhcr7, Dcaf12, Cpsf2, Setd3, Reep4, Primpol, Lrrc49, Ccnk, Ccar1, Casp3, Wasl, Rps3, Rngtt, Ripk2, Prpf6, Nmnat1, Lzic, Supt7l, Stx6, Srd5a1, Slc4a1ap,
Slc25a26, Nsun2, Dzip3, Cip2a, Brsk1, Sae1, Mettl25b, Otub1, Nop2, Lsm4, Krr1, Isg20l2, Fosb, Zpr1, Madd, Hikeshi, Gtf3c4, Ddx31, Cyb5r3, Ufsp2, Nudcd3, Lca5l, Cfap96, Rpl19, Rpa2,
Prrc2a, Mbd4, Ift122, Idh1, Fdft1, Timmdc1, Sys1, Ptov1, Pou2f1, Midn, Jpt2, Jakmip2, Glce, Eya3, Ccp110, Ccnl2, Traip, Tmx4, Prmt5, Pdia4, Nvl, Gfus, Fis1, Zbtb12, Sugct,
Mplkip, Med4, H4c11, Zfp661, Zfp142, Usp20, Traf7, Tnfaip8l1, Mrps5, Ltn1, Bcs1l, Bag6, BC005624, Trappc4, Slc25a17, Rps25, Mfsd8, Eif2b2, Dgat1, Ddit3, Atxn2l, 6430548M08Rik, Zfpm1, Zfp467, Zbtb37,
Trmt1l, Swt1, Mospd3, Gtse1, Gpr108, Atosa, Tsnaxip1, Ranbp10, Rab11fip5, Prdm4, Pagr1a, Supt16, Pcx, Dnajc30, Bud23, Ndufs2, Eif1, Cdv3, Tmem138, Pigf, Nphp3, Ndufv3, Narf, Mob3a, Izumo4,
Cyb561a3, Cript, Atg4d, Slmap, Gigyf2, Frmd6, Ddx50, Ubxn6, Poln, Nol6, Nip7, Nabp2, Hdgfl2, Haus3, Fubp3, Cog8, Blvrb, Arrdc2, Ap1m1, Adh5, Polr3h, Nudc, Mettl9, Bsdc1, Add1,
Tmem208, Ric8b, Rhbdd3, Rbbp5, Fbxl9, Ewsr1, Bms1, Tasor2, Psma5, Nek2, Lims1, Casc3, Wbp1l, Uba6, Selenof, Msh3, Hs2st1, Dhfr, Amd2, Amd1, Tedc1, Smap2, Rnmt, Rnf34, Ndufs1,
Mims1, Eef1b2, Uqcc5, Smarcd2, Rara, Ppme1, Pms2, Hexim1, Golga3, Dhx34, C2cd3, Aimp2, Thap12, Pacc1, Cep162, Chlsn, Trappc8, Mmachc, Get3, Dgat2, Dctpp1, Ccdc163, C87436, Supt6, Sertad2,
Sdf2, Man1c1, Hdac1, 2310057M21Rik, Zfp655, Slc25a11, Rnf167, Ndufa13, H2az1, Atad2, Vps29, Rad9b, Prepl, Mtrr, Gins1, Fastkd3, Etf1, Dars1, Cep85, Camkmt, Calr, Zfp654, Vps26c, Rps11, Npc2

Factor: Prdm13 (PR domain containing 13)
